Gene list: ASK10
Organism: Saccharomyces cerevisiae
Source: YeastEnrichr library PPI Hubs BioGRID 2018
Set type: interaction partners of the named gene

Genes (51):
AIM4 ASK10 BMH1 BMH2 CCR4 CDC14 CKA2 CRM1 DHH1 DST1 ERB1 FMP48 FPS1 FUS3 GLC7 HEK2 HHT1 HHT2 HOG1 HSP82 IME2 ISW1 KDX1 KIN1 KIN2
KSS1 MCK1 MCM6 MMS22 MPT5 NAB2 NAM7 NOG1 NSA1 PRR1 RGC1 RIO2 RPF2 RPO21 SCL1 SNX4 SPC25 SPT16 SSB2 SSN8 TAF4 UBP15 URN1 VAM6 VHS1
WHI3
